phosphatidylinositol-3,4,5-trisphosphate 5-phosphatase activity
Arabidopsis thaliana, Gene Ontology annotations

1,2-diacyl-sn-glycero-3-phospho-(1D-myo-inositol-3,4,5-trisphosphate) + H2O = 1,2-diacyl-sn-glycero-3-phospho-(1D-myo-inositol-3,4-bisphosphate) + phosphate.

Identifier: GO:0034485
Parent terms: is a phosphatidylinositol trisphosphate phosphatase activity; is a phosphatidylinositol phosphate 5-phosphatase activity
Aspect: molecular function
Evidence codes: EXP inferred from experiment; IBA biological aspect of ancestor; IDA direct assay; IEA electronic annotation

Genes annotated directly (9):
- 5PTASE11 (inositol polyphosphate 5-phosphatase 11): enables, IDA PMID:15181205; IEA; IBA
- 5PTase14 (endonuclease/exonuclease/phosphatase family protein): enables, IDA PMID:15574849; IEA
- AT1G71710 (DNAse I-like superfamily protein): enables, IDA PMID:21677096; IEA; IBA
- AT2G01900 (DNAse I-like superfamily protein): enables, IDA PMID:23658066; IEA; IBA
- CVL1 (CVP2 like 1): enables, IDA PMID:19473324; IDA PMID:21677096; IDA PMID:23658066; IEA; 1 more
- CVP2 (DNAse I-like superfamily protein): enables, IDA PMID:19473324; IEA; IBA
- FRA3 (Endonuclease/exonuclease/phosphatase family protein): enables, EXP PMID:15539468; IEA
- IP5PI (inositol polyphosphate 5-phosphatase I): enables, IDA PMID:23658066; IBA; IEA
- IP5PII (myo-inositol polyphosphate 5-phosphatase 2): enables, IDA PMID:23658066; IBA

Genes annotated directly: enables, IBA (4):
- AT2G37440 (DNAse I-like superfamily protein)
- AT5G04980 (DNAse I-like superfamily protein)
- BST1 (DNAse I-like superfamily protein)
- AT3G63240 (DNAse I-like superfamily protein)
